uridine phosphorylase activity (GO:0004850)
Homo sapiens, miEAA, GO Annotations indirect mature

microRNAs (8):
hsa-miR-4778-5p hsa-let-7a-5p hsa-miR-26a-1-3p hsa-miR-7114-5p hsa-miR-26a-2-3p hsa-miR-215-5p hsa-miR-192-5p hsa-miR-134-3p
